inner dense plaque of desmosome
Macaca mulatta, Gene Ontology annotations

The desmosomal part containing the C-termini of desmoplakins which interact with the keratin intermediate filaments, serving to tether the intermediate filaments to the plasma membrane.

Identifier: GO:0090637
Parent terms: is a cellular anatomical structure; part of desmosome
Aspect: cellular component
Evidence codes: ISS sequence or structural similarity

Genes annotated directly (2):
- ACTN1 (actinin alpha 1): located in, ISS
- VCL (vinculin): located in, ISS
